Organism: Drosophila melanogaster
Source: FlyEnrichr library GO Biological Process GeneRIF Predicted zscore
Set type: genes predicted for the term from their co-expression with genes already linked to it

Genes (39):
AGO1, bowl, brat, Cirl, CtBP, DCP2, disp, dlp, ec, EcR, ed, Fas3, fj, fs(1)h, ft, fz, ihog, Ino80, Inx2, jing, klar, kug, N, nkd, Nrx-IV,
PDZ-GEF, PlexA, PlexB, pod1, pon, Psi, psq, Ptp10D, pzg, sd, Src42A, tara, Tollo, Wnt5

Set: signal transduction by protein phosphorylation (GO:0023014)
